# gtp-dependent protein binding

Organism: Homo sapiens
Source: Harmonizome dataset GO Molecular Function Annotations
Set type: molecular function
Association: gene-molecular function associations from curated gene annotations
Measurement: association by literature curation

Interacting selectively and non-covalently with any protein or protein complex (a complex of two or more proteins that may include other nonprotein molecules) using energy from the hydrolysis of GTP. (Gene Ontology, GO_0030742)

Genes (17):
RAB38, GCHFR, RAB5B, CDC42, GCH1, HPS6, MRAS, AP1G1, RAC1, RAPGEF6, RAPGEF5, ARFIP2, PARD6A, EEA1, AP3B1, RAB32, RASGRP4

Link: http://amigo.geneontology.org/amigo/term/GO:0030742
